Organism: Homo sapiens
Source: MSigDB 2026.2.Hs, Reactome pathways

Members (21):
- FGA (fibrinogen alpha chain)
- GP5 (glycoprotein V platelet)
- FGG (fibrinogen gamma chain)
- GGCX (gamma-glutamyl carboxylase)
- F5 (coagulation factor V)
- F11 (coagulation factor XI)
- PROC (protein C, inactivator of coagulation factors Va and VIIIa)
- F8 (coagulation factor VIII)
- GP1BB (glycoprotein Ib platelet subunit beta)
- F10 (coagulation factor X)
- APP (amyloid beta precursor protein)
- PROS1 (protein S)
- GP9 (glycoprotein IX platelet)
- ANO6 (anoctamin 6)
- FGB (fibrinogen beta chain)
- GP1BA (glycoprotein Ib platelet subunit alpha)
- TPST1 (tyrosylprotein sulfotransferase 1)
- F9 (coagulation factor IX)
- TPST2 (tyrosylprotein sulfotransferase 2)
- F2 (coagulation factor II, thrombin)
- VWF (von Willebrand factor)

Gene list: REACTOME_DEFECTS_OF_COAGULATION_CASCADE
Defects of Coagulation cascade
Exact source: R-HSA-9769726
